GO term: negative regulation of protein neddylation
Species: Homo sapiens
Database: Gene Ontology annotations
Description: Any process that stops, prevents or reduces the frequency, rate or extent of protein neddylation.
Identifier: GO:2000435
Synonyms: negative regulation of RUB1-protein conjugation
Parent terms: is a negative regulation of protein modification by small protein conjugation or removal; is a regulation of protein neddylation
Regulates: negatively regulates protein neddylation
Aspect: biological process
Evidence codes: IMP mutant phenotype

Genes annotated directly (2):
- COPS9 (COP9 signalosome subunit 9): involved in, IMP PMID:23776465
- DCUN1D3 (defective in cullin neddylation 1 domain containing 3): involved in, IMP PMID:26906416
